Organism: Mus musculus
Source: Gene Ontology annotations
Aspect: biological process
Evidence codes: IEA electronic annotation; IGI genetic interaction; IMP mutant phenotype; ISO sequence orthology; NAS non-traceable author statement

Genes annotated directly (30):
- Acvr1 (activin A receptor, type 1): acts upstream of or within, IMP (results in development of embryo) PMID:17117439
- Acvr1b (activin A receptor, type 1B): acts upstream of or within, ISO PMID:9012495
- Acvr2a (activin receptor IIA): acts upstream of or within, IGI with Acvr2b PMID:10452853
- Acvr2b (activin receptor IIB): acts upstream of or within, IGI with Acvr2a PMID:10452853
- Bmp4 (bone morphogenetic protein 4): involved in, IEA; ISO
- Churc1 (churchill domain containing 1): acts upstream of or within, ISO PMID:14651851
- Ctdnep1 (CTD nuclear envelope phosphatase 1): acts upstream of or within, IMP (results in development of extraembryonic mesoderm) PMID:23469192
- Epb41l5 (erythrocyte membrane protein band 4.1 like 5): acts upstream of or within, IMP PMID:18794329
- Ets2 (Ets proto-oncogene 2, transcription factor): acts upstream of or within, IMP PMID:23552073
- Ext1 (exostosin glycosyltransferase 1): acts upstream of or within, IMP PMID:10926768 | acts upstream of or within positive effect, IMP PMID:10926768
- Foxf1 (forkhead box F1): acts upstream of or within, IGI with Irx3 PMID:11124112; IMP PMID:11493558
- Gdf1 (growth differentiation factor 1): acts upstream of or within, IGI with Gdf3 PMID:17936261
- Gdf3 (growth differentiation factor 3): acts upstream of or within, IMP PMID:16368929; IGI with Gdf1 PMID:17936261
- Irx3 (Iroquois related homeobox 3): acts upstream of or within, IGI with Foxf1 PMID:11124112
- Lhx2 (LIM homeobox protein 2): acts upstream of or within, IMP PMID:9247336
- Mesd: involved in, NAS PMID:11247670
- Nog (noggin): involved in, IEA; ISO
- Ovol1 (ovo like zinc finger 1): acts upstream of or within, IMP PMID:9808631
- Palb2 (partner and localizer of BRCA2): acts upstream of or within, IMP (results in development of embryo) PMID:20484223
- Pou4f1 (POU domain, class 4, transcription factor 1): acts upstream of or within, IMP PMID:19877281
- Ppp2ca (protein phosphatase 2 (formerly 2A), catalytic subunit, alpha isoform): acts upstream of or within, IMP PMID:9770493
- Smad2 (SMAD family member 2): involved in, IEA
- Smad4 (SMAD family member 4): acts upstream of or within, IMP PMID:9420335
- Snai1 (snail family zinc finger 1): acts upstream of or within, IMP (results in development of mesenchyme) PMID:16801545
- T (brachyury, T-box transcription factor T): acts upstream of or within, IMP (results in development of embryo) PMID:8293872
- Tbx1 (T-box 1): acts upstream of or within, IMP PMID:11242110
- Tbx6 (T-box 6): involved in, IEA
- Vegfa (vascular endothelial growth factor A): acts upstream of or within, IMP (results in development of yolk sac mesoderm) PMID:12890722
- Wnt3a (WNT family member 3A): acts upstream of or within, IMP (results in development of embryo) PMID:8299937
- Zic3 (zinc finger protein of the cerebellum 3): involved in, IMP PMID:16397896

Further genes annotated to more specific terms (86):
Ahdc1, Apela, Armc5, Axin1, Bmp7, Bmpr1a, Bmpr2, Chrd, Cited2, Crb2, Dand5, Dkk1, Dll3, Ecsit, Eomes, Epha2, Etv2, Exoc4, Ext2, Eya1, Fgf8, Fgfr1, Foxc1, Foxc2, Foxh1,
Gpi1, Hand1, Hmga2, Hnf1a, Hoxa11, Htt, Inhba, Itga2, Itga3, Itga8, Itgb1, Itgb3, Kdm6a, Kdm6b, Lef1, Macf1, Mesp1, Mesp2, Msgn1, Nanog, Nckap1, Nf2, Nodal, Nr4a3, Nup133,
Osr1, Pax2, Pofut2, Poglut1, Pou5f1, Prkaca, Prkar1a, Rpl38, Scx, Setd2, Shh, Six2, Smad1, Smad3, Smim43, Smo, Srf, Taf10, Tal1, Tbx19, Tbx3, Tcf15, Tcf7l1, Tead1, Tead2,
Tlx2, Trp63, Twsg1, Txnrd1, Wls, Wnt11, Wnt3, Wnt5a, Yap1, Zfp36l1, Zic2

GO term: mesoderm development
The process whose specific outcome is the progression of the mesoderm over time, from its formation to the mature structure. The mesoderm is the middle germ layer that develops into muscle, bone, cartilage, blood and connective tissue.
Identifier: GO:0007498
Parent terms: is a tissue development; is a animal gross anatomical part developmental process
Child terms with annotated genes: ectoderm and mesoderm interaction (1); digestive tract mesoderm development (1); axial mesoderm development (11); mesoderm morphogenesis (76); paraxial mesoderm development (24); lateral mesoderm development (13); mesendoderm development (6); intermediate mesoderm development (2)
